Gene set: SHC-mediated cascade:FGFR1
Species: Homo sapiens
Database: Harmonizome dataset Reactome Pathways 2024
Link: https://reactome.org/PathwayBrowser/#/R-HSA-5654688
Set type: pathway
Association: protein-pathway associations from curated pathways
Measurement: association by literature curation

Genes (21):
FGF1, FGF10, FGF17, FGF2, FGF20, FGF22, FGF23, FGF3, FGF4, FGF5, FGF6, FGF8, FGF9, FGFR1, GRB2, HRAS, KL, KRAS, NRAS, SHC1, SOS1
